Relations of Homo sapiens MROH1 in curated interaction databases, through Pathway Commons

MROH1 interacts with CD83 (BioGRID) [PMID 33961781]; CIAO2A (BioGRID) [PMID 33961781]; CLEC14A (BioGRID) [PMID 33961781]; CLEC2D (BioGRID) [PMID 33961781]; CLEC4E (BioGRID) [PMID 33961781]; ESR2 (BioGRID) [PMID 29509190]; FAM174A (BioGRID) [PMID 33961781]; GML (BioGRID) [PMID 33961781]; GPR182 (BioGRID) [PMID 33961781]; GPR45 (BioGRID) [PMID 33961781]; GZMH (BioGRID) [PMID 33961781]; HCCS (IntAct/BioGRID) [PMID 26496610]; HLA-B (BioGRID) [PMID 33961781]; HLA-C (BioGRID) [PMID 33961781]; HLA-DQB1 (BioGRID) [PMID 33961781]; KLRB1 (BioGRID) [PMID 33961781]; KLRD1 (BioGRID) [PMID 33961781]; MGARP (BioGRID) [PMID 33961781]; NME3 (BioGRID) [PMID 33961781]; NPTN (BioGRID) [PMID 33961781]; OPALIN (BioGRID) [PMID 33961781]; P2RY8 (BioGRID) [PMID 33961781]; PRMT6 (BioGRID) [PMID 33961781]; RAMP3 (BioGRID) [PMID 33961781]; RIGI (BioGRID) [PMID 32513696].
MROH1 interacts with RPS27 (BioGRID) [PMID 33961781]; SGCA (BioGRID) [PMID 33961781]; SLAMF1 (BioGRID) [PMID 33961781]; SNX21 (BioGRID) [PMID 33961781]; STK16 (BioGRID) [PMID 33961781]; TOP3B (BioGRID) [PMID 35748872]; VIRMA (BioGRID) [PMID 29507755]; VSIG4 (BioGRID) [PMID 33961781]; VSTM1 (BioGRID) [PMID 33961781]; WFDC11 (BioGRID) [PMID 33961781].